positive regulation of caveolin-mediated endocytosis (GO:2001288)
Homo sapiens, miEAA, GO Annotations indirect mature

microRNAs (33):
hsa-miR-656-3p, hsa-miR-6086, hsa-miR-877-3p, hsa-miR-665, hsa-miR-93-3p, hsa-miR-5186, hsa-miR-6504-3p, hsa-miR-3924, hsa-miR-423-5p, hsa-miR-1296-5p, hsa-miR-30a-5p, hsa-miR-6807-5p, hsa-miR-1827, hsa-miR-3612, hsa-miR-4695-5p, hsa-miR-2467-3p, hsa-miR-1910-3p, hsa-miR-24-3p, hsa-miR-3160-3p, hsa-miR-4786-3p, hsa-miR-558, hsa-miR-376c-3p, hsa-miR-7843-3p, hsa-miR-4257, hsa-miR-7855-5p,
hsa-miR-4710, hsa-miR-4487, hsa-miR-5011-5p, hsa-miR-377-5p, hsa-miR-6511a-5p, hsa-miR-650, hsa-miR-7-5p, hsa-miR-190a-3p
